# MP:0009768 impaired somite development

Organism: Mus musculus
Source: Enrichr library MGI Mammalian Phenotype 2017
Set type: genes associated with a phenotype

Genes (15):
- AKAP17BP
- Ror2 (receptor tyrosine kinase-like orphan receptor 2)
- Pak2 (p21 (RAC1) activated kinase 2)
- Wdr35 (WD repeat domain 35)
- Mthfd1 (methylenetetrahydrofolate dehydrogenase (NADP+ dependent), methenyltetrahydrofolate cyclohydrolase, formyltetrahydrofolate synthase)
- Nr6a1 (nuclear receptor subfamily 6, group A, member 1)
- Rad9b (RAD9 checkpoint clamp component B)
- Dnmt1 (DNA methyltransferase 1)
- Tbx6 (T-box 6)
- Txnrd1 (thioredoxin reductase 1)
- Dact1 (dishevelled-binding antagonist of beta-catenin 1)
- THUMPD3-AS1
- Rnaseh2b (ribonuclease H2, subunit B)
- Tcf15 (transcription factor 15)
- Cyfip1 (cytoplasmic FMR1 interacting protein 1)
